GO term: peptide hormone processing
Species: Bos taurus
Database: Gene Ontology annotations
Description: The generation of a mature peptide hormone by posttranslational processing of a prohormone.
Identifier: GO:0016486
Parent terms: is a hormone metabolic process; is a signaling receptor ligand precursor processing
Child terms with annotated genes: angiotensin maturation (9); insulin processing (4); enkephalin processing (1); epidermal growth factor receptor ligand maturation (1)
Aspect: biological process
Evidence codes: IBA biological aspect of ancestor; IDA direct assay; IEA electronic annotation; ISS sequence or structural similarity

Genes annotated directly (10):
- PCSK1 (proprotein convertase subtilisin/kexin type 1): involved in, IEA; IBA
- ECE2 (endothelin converting enzyme 2): involved in, IEA; ISS
- PCSK4 (proprotein convertase subtilisin/kexin type 4): involved in, IBA
- ECE1 (endothelin converting enzyme 1): involved in, IDA PMID:7805846; IBA
- PCSK6 (proprotein convertase subtilisin/kexin type 6): involved in, IBA; IEA
- PCSK1N (proprotein convertase subtilisin/kexin type 1 inhibitor): involved in, IEA; IBA
- SCG5 (secretogranin V): involved in, IEA
- CORIN (corin, serine peptidase): involved in, IEA
- FURIN (furin, paired basic amino acid cleaving enzyme): involved in, IBA
- PCSK2 (proprotein convertase subtilisin/kexin type 2): involved in, IEA; ISS; IBA

Further genes annotated to more specific terms (14):
ACE, ACE2, ACE3, ADAM10, ANPEP, CTSV, ENPEP, MME, P4HB, PRCP, PREP, REN, SLC30A8, YIPF5
